GO term: regulation of TORC2 signaling
Species: Bos taurus
Database: Gene Ontology annotations
Description: Any process that modulates the frequency, rate or extent of TORC2 signaling.
Identifier: GO:1903939
Synonyms: regulation of TORC2 signal transduction
Parent terms: is a regulation of TOR signaling
Regulates: regulates TORC2 signaling
Child terms with annotated genes: negative regulation of TORC2 signaling (3); positive regulation of TORC2 signaling (5)
Aspect: biological process
Evidence codes: ISS sequence or structural similarity

Genes annotated directly (1):
- ARMH4 (armadillo like helical domain containing 4): involved in, ISS

Further genes annotated to more specific terms (8):
- EP300 (E1A binding protein p300)
- OTUD5 (OTU deubiquitinase 5)
- DEPTOR (DEP domain containing MTOR interacting protein)
- NCKAP1L (NCK associated protein 1 like)
- GSK3B (glycogen synthase kinase 3 beta)
- RPS6KB1 (ribosomal protein S6 kinase B1)
- TBK1 (TANK binding kinase 1)
- AKT1 (AKT serine/threonine kinase 1)
